# CPEB3

Organism: Homo sapiens
Source: miEAA, NPInter mature

microRNAs (54):
- hsa-miR-30a-3p
- hsa-miR-16-1-3p
- hsa-miR-556-3p
- hsa-miR-431-3p
- hsa-miR-4465
- hsa-miR-363-3p
- hsa-miR-26a-1-3p
- hsa-miR-7-1-3p
- hsa-miR-761
- hsa-miR-589-3p
- hsa-miR-335-3p
- hsa-miR-3183
- hsa-miR-26b-3p
- hsa-miR-29c-3p
- hsa-miR-34b-3p
- hsa-miR-3163
- hsa-miR-30d-3p
- hsa-miR-3065-3p
- hsa-miR-3146
- hsa-miR-367-3p
- hsa-miR-544a
- hsa-miR-3153
- hsa-miR-29b-2-5p
- hsa-miR-323a-3p
- hsa-miR-885-3p
- hsa-miR-1244
- hsa-miR-29b-1-5p
- hsa-miR-26a-2-3p
- hsa-miR-214-3p
- hsa-miR-511-5p
- hsa-miR-3185
- hsa-miR-16-2-3p
- hsa-miR-3130-3p
- hsa-miR-25-3p
- hsa-miR-4289
- hsa-miR-1184
- hsa-miR-767-3p
- hsa-miR-92a-1-5p
- hsa-miR-32-3p
- hsa-miR-30c-1-3p
- hsa-miR-1248
- hsa-miR-7-2-3p
- hsa-miR-29a-3p
- hsa-miR-154-3p
- hsa-miR-1297
- hsa-miR-331-3p
- hsa-miR-497-3p
- hsa-miR-92b-3p
- hsa-miR-597-5p
- hsa-miR-30b-3p
- hsa-miR-205-5p
- hsa-miR-548c-3p
- hsa-miR-30e-3p
- hsa-miR-195-3p
